Organism: Schizosaccharomyces pombe
Source: PomBase single-locus phenotype annotations

Genes whose perturbation gives this phenotype (7):
- acp1 (F-actin-capping protein alpha subunit): acp1deltat (partial_amino_acid_deletion, Not assayed or wild type, microscopy) PMID:31495586
- acp2 (F-actin-capping protein beta subunit acp2): acp2-R12A,Y77A (amino_acid_mutation, Not assayed or wild type, microscopy) PMID:31495586; acp2deltat (partial_amino_acid_deletion, Not assayed or wild type, microscopy) PMID:31495586
- bzz1 (diacylglycerol-binding protein Bzz1): bzz1-deltaSH3deltaSH3 (partial_amino_acid_deletion, Not assayed or wild type, cell growth assay) PMID:21885283; bzz1delta (deletion, cell growth assay) PMID:21885283
- cam2 (myosin I light chain Cam2): cam2delta (deletion, microscopy) PMID:21693583
- cdc15 (F-BAR domain protein Cdc15): cdc15delta (deletion, cell growth assay) PMID:21885283
- myo1 (myosin I myo1): myo1delta (deletion, microscopy) PMID:16087707; myo1-delta23A (partial_amino_acid_deletion, Not assayed or wild type, microscopy) PMID:21885283
- shk1 (PAK-like kinase Shk1): pak1-48 (unknown, Not assayed or wild type, microscopy) PMID:19808887

Further genes annotated to more specific terms (1):
fim1

Phenotype: decreased protein localization to actin cortical patch
A cell phenotype observed in the vegetative growth phase of the life cycle in which the localization of a protein to actin cortical patches is decreased.
Identifier: FYPO:0006120
Synonyms: decreased protein localisation to actin cortical patch during vegetative growth; decreased protein localization to actin cortical patch during vegetative growth; decreased protein localization to actin patch; reduced protein localization to actin cortical patch during vegetative growth
Parent terms: is a abnormal protein localization to actin cortical patch
Child terms with annotated genes: decreased protein localization to actin cortical patch, with protein mislocalized to cytoplasm (1)
